negative regulation of phagocytosis (GO:0050765)
Rattus norvegicus, miEAA, GO Annotations indirect mature

microRNAs (2):
rno-miR-144-3p rno-miR-344b-1-3p
